# inviable curved elongated mononucleate vegetative cell

Organism: Schizosaccharomyces pombe
Source: PomBase single-locus phenotype annotations

A cell morphology phenotype in which a vegetatively growing cell is inviable, is elongated, is curved along the long axis, and contains one nucleus. In a curved cell, the long axis follows a smooth bend rather than a straight line.

Genes whose perturbation gives this phenotype (2):
- alp5 (chromatin-remodeling complex subunit Arp4): alp5-1134 (amino_acid_mutation, Not assayed or wild type, microscopy) PMID:15483052
- gfh1 (gamma tubulin complex GCP4 subunit Gfh1): gfh1+ (wild_type, Overexpression, microscopy) PMID:15004232

Identifier: FYPO:0004626
Synonyms: inviable curved elongated mononucleate cell during vegetative growth; lethal; curved elongated mononucleate vegetative cell
Parent terms: is a inviable curved elongated vegetative cell; is a inviable elongated mononucleate vegetative cell
